# type 1 diabetes mellitus

Organism: Homo sapiens
Source: DISEASES (Jensen lab), knowledge channel; confidence from 1 to 5

A diabetes mellitus that is characterized by destruction of pancreatic beta cells resulting in absent or extremely low insulin production.

Genes annotated directly: confidence 5, MedlinePlus (14):
- HLA-DRB1 (major histocompatibility complex, class II, DR beta 1)
- OAS1 (2'-5'-oligoadenylate synthetase 1)
- SUMO4 (small ubiquitin like modifier 4)
- IL6 (interleukin 6)
- CTLA4 (cytotoxic T-lymphocyte associated protein 4)
- HLA-DQB1 (major histocompatibility complex, class II, DQ beta 1)
- PTPN22 (protein tyrosine phosphatase non-receptor type 22)
- HLA-DQA1 (major histocompatibility complex, class II, DQ alpha 1)
- CCR5 (C-C motif chemokine receptor 5)
- IL2RA (interleukin 2 receptor subunit alpha)
- ITPR3 (inositol 1,4,5-trisphosphate receptor type 3)
- INS (insulin)
- FOXP3 (forkhead box P3)
- HNF1A (HNF1 homeobox A)

Further genes annotated to more specific terms (2):
WFS1, CISD2

Identifier: DOID:9744
Synonyms: autoimmune diabetes; brittle diabetes mellitus; CHILDHOOD ONSET DIABETES MELLITUS; diabetes mellitus, type I; IDDM; IDDM1
Parent terms: is a autoimmune disease of endocrine system; is a primary immunodeficiency disease; is a diabetes mellitus
Child terms with annotated genes: immune dysregulation-polyendocrinopathy-enteropathy-X-linked syndrome (1); Wolfram syndrome (2)
